# response to nutrient

Organism: Bos taurus
Source: Gene Ontology annotations
Aspect: biological process
Evidence codes: IBA biological aspect of ancestor

Any process that results in a change in state or activity of a cell or an organism (in terms of movement, secretion, enzyme production, gene expression, etc.) as a result of a nutrient stimulus.

Genes annotated directly (1):
- BCKDHB (branched chain keto acid dehydrogenase E1 subunit beta): involved in, IBA

Further genes annotated to more specific terms (25):
RPS6KB1, KAT2B, CDKN2B, FKBP1B, POSTN, OGT, MTOR, VDR, CYP24A1, CYP27B1, SPP1, HLCS, FOLR1, MLXIPL, SAMTOR, NCOA1, CDON, MAT2A, NCOA3, A0AAF6ZDH4, BGLAP, CDKN2D, NFKBIZ, PDK2, PLD1

Identifier: GO:0007584
Synonyms: response to nutrients
Parent terms: is a response to nutrient levels; is a response to chemical
Child terms with annotated genes: cellular response to nutrient (18); response to vitamin (14)
